# TBA (M32.5)

Organism: Homo sapiens
Source: Blood transcription modules (Li and others, 2014)

Genes (15):
- ACIN1 (apoptotic chromatin condensation inducer 1)
- AP2M1 (adaptor related protein complex 2 subunit mu 1)
- DNM2 (dynamin 2)
- GET3 (guided entry of tail-anchored proteins factor 3, ATPase)
- HMG20B (high mobility group 20B)
- MAZ (MYC associated zinc finger protein)
- MLF2 (myeloid leukemia factor 2)
- NRBP1 (nuclear receptor binding protein 1)
- NUCB1 (nucleobindin 1)
- PKN1 (protein kinase N1)
- PPP1R9B (protein phosphatase 1 regulatory subunit 9B)
- PPP2R1A (protein phosphatase 2 scaffold subunit Aalpha)
- RALY (RALY heterogeneous nuclear ribonucleoprotein)
- TLE5 (TLE family member 5, transcriptional modulator)
- UBE2M (ubiquitin conjugating enzyme E2 M)
